abnormal male genitalia morphology
Mus musculus, Mouse Genome Informatics, Mammalian Phenotype annotations of single-gene genotypes

any structural anomaly of the masculine organs of reproduction or generation, external or internal

Identifier: MP:0009198
Synonyms: abnormal male genitals; abnormal male organa genitalia; abnormal masculine genital organs
Parent terms: is a abnormal male reproductive system morphology
Child terms with annotated genes: abnormal external male genitalia morphology (53); abnormal internal male genitalia morphology (1387)
Further genes annotated only to more specific terms: 1404

Genes whose perturbation gives this phenotype (9):
- Cyp17a1 (cytochrome P450, family 17, subfamily a, polypeptide 1): Cyp17a1<tm1b(EUCOMM)Wtsi>/Cyp17a1<tm1b(EUCOMM)Wtsi>
- Cnot3 (CCR4-NOT transcription complex, subunit 3): Cnot3<em1(IMPC)Rbrc>/Cnot3<+>
- Zfp503 (zinc finger protein 503): Zfp503<em1(IMPC)Mbp>/Zfp503<+>
- Abca13 (ATP-binding cassette, sub-family A member 13): Abca13<tm1b(EUCOMM)Wtsi>/Abca13<tm1b(EUCOMM)Wtsi>
- Hspb2 (heat shock protein family B (small) member 2): Hspb2<tm1.1(KOMP)Vlcg>/Hspb2<tm1.1(KOMP)Vlcg>
- Fkbp4 (FK506 binding protein 4): Fkbp4<em1(IMPC)Mbp>/Fkbp4<em1(IMPC)Mbp>
- Shisa6 (shisa family member 6): Shisa6<em1(IMPC)Tcp>/Shisa6<em1(IMPC)Tcp>
- Ddx19b (DEAD box helicase 19b): Ddx19b<em1(IMPC)Mbp>/Ddx19b<em1(IMPC)Mbp>
- Mzb1 (marginal zone B and B1 cell-specific protein 1): Mzb1<em1(IMPC)Ccpcz>/Mzb1<em1(IMPC)Ccpcz>
